Organism: Homo sapiens
Source: Gene Ontology annotations
Aspect: cellular component
Evidence codes: IDA direct assay; IEA electronic annotation

Genes annotated directly (2):
- CRY2 (cryptochrome circadian regulator 2): part of, IEA
- PASD1 (PAS domain containing repressor 1): part of, IDA PMID:25936801

GO term: Cry-Per complex
Nuclear transcriptional repressor complex that is capable of negatively regulating CLOCK-BMAL-dependent transactivation of genes in a delayed negative feedback manner which generates circadian rhythms.
Identifier: GO:1990512
Parent terms: is a transcription repressor complex; is a nuclear protein-containing complex
